Structure: ABplaaa
Species: Caenorhabditis elegans
Database: Alliance of Genome Resources curated wild-type expression
Description: embryonic cell
Identifier: WBbt:0005905
Parent terms: is a embryonic cell

Genes expressed here (5):
- lin-12 (lin-12/Notch intracellular domain): (Nematoda Life Stage, in situ reporter) PMID:9012530
- elt-6 (Transcription factor elt-6): (Nematoda Life Stage, in situ reporter) PMID:11532911
- pes-1 (Forkhead box protein pes-1): (Nematoda Life Stage, in situ reporter) PMID:8162851
- egl-18 (Putative transcription factor egl-18): (Nematoda Life Stage, in situ reporter) PMID:11532911
- ten-1 (EGF-like domain-containing protein;Teneurin-1;Tox-GHH domain-containing protein): (Nematoda Life Stage, in situ reporter) PMID:15936327
